Organism: Homo sapiens
Source: Human Phenotype Ontology gene annotations

Genes with this phenotype in their diseases (114):
- AGR2 (anterior gradient 2, protein disulphide isomerase family member): respiratory infections, recurrent, and failure to thrive with or without diarrhea (OMIM:620233, 13/13)
- ALB (albumin): congenital analbuminemia (OMIM:616000, 6/11); Congenital analbuminemia (ORPHA:86816, occasional)
- ARHGEF1 (Rho guanine nucleotide exchange factor 1): immunodeficiency 62 (OMIM:618459, 2/2)
- ATM (ATM serine/threonine kinase): ataxia telangiectasia (OMIM:208900, 2/2)
- BORCS8 (BLOC-1 related complex subunit 8): neurodegeneration, infantile-onset, with optic atrophy and brain abnormalities (OMIM:620987, 1/1)
- BTK (Bruton tyrosine kinase): Bruton-type agammaglobulinemia (OMIM:300755, 19/22)
- C1QB (complement C1q B chain): C1q Deficiency 2 (OMIM:620321, 1/3)
- CARD10 (caspase recruitment domain family member 10): immunodeficiency 89 and autoimmunity (OMIM:619632, 1/2)
- CBLB (Cbl proto-oncogene B): autoimmune disease, multisystem, infantile-onset, 3 (OMIM:620430, 1/3)
- CD40LG (CD40 ligand): hyper-IgM syndrome type 1 (OMIM:308230, 20/56)
- CD55 (CD55 molecule (Cromer blood group)): protein-losing enteropathy (OMIM:226300, 5/11)
- CD79A (CD79a molecule): agammaglobulinemia 3, autosomal recessive (OMIM:613501, 1/1)
- CDKL5 (cyclin dependent kinase like 5): CDKL5-deficiency disorder (ORPHA:505652, occasional)
- CEACAM3 (CEA cell adhesion molecule 3): Cystic fibrosis (ORPHA:586, occasional)
- CEACAM6 (CEA cell adhesion molecule 6): Cystic fibrosis (ORPHA:586, occasional)
- CFTR (CF transmembrane conductance regulator): Idiopathic bronchiectasis (ORPHA:60033, frequent); Cystic fibrosis (ORPHA:586, occasional)
- CIITA (class II major histocompatibility complex transactivator): MHC class II deficiency (OMIM:209920)
- CILK1 (ciliogenesis associated kinase 1): Cranioectodermal dysplasia 6 (OMIM:621337, 1/1)
- CLCA4 (chloride channel accessory 4): Cystic fibrosis (ORPHA:586, occasional)
- COL13A1 (collagen type XIII alpha 1 chain): congenital myasthenic syndrome 19 (OMIM:616720, 3/3); Synaptic congenital myasthenic syndrome (ORPHA:98915, occasional)
- COL5A1 (collagen type V alpha 1 chain): Ehlers-Danlos syndrome, classic type, 1 (OMIM:130000, 5/10)
- COL6A1 (collagen type VI alpha 1 chain): Ullrich congenital muscular dystrophy 1A (OMIM:254090)
- COL6A2 (collagen type VI alpha 2 chain): Ullrich congenital muscular dystrophy 1B (OMIM:620727, 1/7)
- COLQ (collagen like tail subunit of asymmetric acetylcholinesterase): Synaptic congenital myasthenic syndrome (ORPHA:98915, occasional)
- CORO1A (coronin 1A): severe combined immunodeficiency due to CORO1A deficiency (OMIM:615401, 1/1)
- CTCF (CCCTC-binding factor): CTCF-related neurodevelopmental disorder (ORPHA:363611, occasional)
- CTLA4 (cytotoxic T-lymphocyte associated protein 4): Autoimmune lymphoproliferative syndrome due to CTLA4 haploinsuffiency (ORPHA:436159, frequent); autoimmune lymphoproliferative syndrome due to CTLA4 haploinsufficiency (OMIM:616100, 48/131)
- DAW1 (dynein assembly factor with WD repeats 1): ciliary dyskinesia, primary, 52 (OMIM:620570, 1/4)
- DCTN4 (dynactin subunit 4): Cystic fibrosis (ORPHA:586, occasional)
- DIP2B (DIP2 acetate--CoA ligase B (putative)): intellectual developmental disorder, FRA12A type (OMIM:136630, 1/8)
- DRC4 (dynein regulatory complex subunit 4): primary ciliary dyskinesia 33 (OMIM:616726)
- EDNRA (endothelin receptor type A): Cystic fibrosis (ORPHA:586, occasional)
- FCN3 (ficolin 3): immunodeficiency due to ficolin3 deficiency (OMIM:613860)
- FLT3LG (fms related receptor tyrosine kinase 3 ligand): immunodeficiency 125 (OMIM:620926, 1/1)
- FOXJ1 (forkhead box J1): ciliary dyskinesia, primary, 43 (OMIM:618699, 6/6)
- FUT8 (fucosyltransferase 8): congenital disorder of glycosylation with defective fucosylation 1 (OMIM:618005, 1/3)
- G6PC3 (glucose-6-phosphatase catalytic subunit 3): autosomal recessive severe congenital neutropenia due to G6PC3 deficiency (OMIM:612541, 2/12)
- GCLC (glutamate-cysteine ligase catalytic subunit): Cystic fibrosis (ORPHA:586, occasional)
- GEMIN4 (gem nuclear organelle associated protein 4): neurodevelopmental disorder with microcephaly, cataracts, and renal abnormalities (OMIM:617913, 1/3)
- GORAB (golgin, RAB6 interacting): geroderma osteodysplasticum (OMIM:231070, 4/8)
- GSTM3 (glutathione S-transferase mu 3): Cystic fibrosis (ORPHA:586, occasional)
- HFE (homeostatic iron regulator): Cystic fibrosis (ORPHA:586, occasional)
- HMOX1 (heme oxygenase 1): Cystic fibrosis (ORPHA:586, occasional)
- HYOU1 (hypoxia up-regulated 1): granulocytopenia with immunoglobulin abnormality (OMIM:233600, 1/1)
- IFIH1 (interferon induced with helicase C domain 1): Aicardi-Goutieres syndrome 7 (OMIM:615846, 1/5)
- IFT56 (intraflagellar transport 56): biliary, renal, neurologic, and skeletal syndrome (OMIM:619534, 1/6)
- IGHG2 (immunoglobulin heavy constant gamma 2 (G2m marker)): Recurrent infections associated with rare immunoglobulin isotypes deficiency (ORPHA:183675, frequent)
- IGKC (immunoglobulin kappa constant): Recurrent infections associated with rare immunoglobulin isotypes deficiency (ORPHA:183675, frequent)
- IKBKG (inhibitor of nuclear factor kappa B kinase regulatory subunit gamma): ectodermal dysplasia and immunodeficiency 1 (OMIM:300291, 1/1)
- IL7R (interleukin 7 receptor): T-B+NK+ severe combined immunodeficiency due to IL-7Ralpha deficiency (ORPHA:169154, occasional)
- IRF1 (interferon regulatory factor 1): immunodeficiency 117 (OMIM:620668, 1/2)
- ITPR3 (inositol 1,4,5-trisphosphate receptor type 3): immunodeficiency 133 (OMIM:621254, 3/3)
- JAK3 (Janus kinase 3): T-B+ severe combined immunodeficiency due to JAK3 deficiency (OMIM:600802, 4/4)
- KCNN4 (potassium calcium-activated channel subfamily N member 4): Cystic fibrosis (ORPHA:586, occasional)
- LAMA2 (laminin subunit alpha 2): Laminin subunit alpha 2-related congenital muscular dystrophy (ORPHA:258, frequent)
- LAMB2 (laminin subunit beta 2): Synaptic congenital myasthenic syndrome (ORPHA:98915, occasional)
- LCK (LCK proto-oncogene, Src family tyrosine kinase): severe combined immunodeficiency due to LCK deficiency (OMIM:615758, 1/1)
- LDB3 (LIM domain binding 3): cardiomyopathy, dilated, 2l (OMIM:621237, 1/1)
- LIG1 (DNA ligase 1): immunodeficiency 96 (OMIM:619774, 1/1)
- LRRC56 (leucine rich repeat containing 56): ciliary dyskinesia, primary, 39 (OMIM:618254, 2/2)
- MALT1 (MALT1 paracaspase): combined immunodeficiency due to MALT1 deficiency (OMIM:615468, 1/1)
- MAP3K14 (mitogen-activated protein kinase kinase kinase 14): immunodeficiency 112 (OMIM:620449, 1/1)
- MIF (macrophage migration inhibitory factor): Cystic fibrosis (ORPHA:586, occasional)
- MYSM1 (Myb like, SWIRM and MPN domains 1): Congenital progressive bone marrow failure-B-cell immunodeficiency-skeletal dysplasia syndrome (ORPHA:508542, occasional)
- NDUFC2 (NADH:ubiquinone oxidoreductase subunit C2): mitochondrial complex I deficiency, nuclear type 36 (OMIM:619170, 1/3)
- NFE2L2 (NFE2 like bZIP transcription factor 2): immunodeficiency, developmental delay, and hypohomocysteinemia (OMIM:617744, 4/4)
- NUP214 (nucleoporin 214): encephalopathy, acute, infection-induced, susceptibility to, 9 (OMIM:618426, 1/3)
- OFD1 (OFD1 centriole and centriolar satellite protein): Simpson-Golabi-Behmel syndrome type 2 (OMIM:300209, 1/3)
- PIK3R1 (phosphoinositide-3-kinase regulatory subunit 1): immunodeficiency 36 with lymphoproliferation (OMIM:616005, 3/4)
- PLD4 (phospholipase D family member 4): Systemic Lupus Erythematosus 18 (OMIM:621369, 1/1)
- PNP (purine nucleoside phosphorylase): purine nucleoside phosphorylase deficiency (OMIM:613179)
- POLD1 (DNA polymerase delta 1, catalytic subunit): immunodeficiency 120 (OMIM:620836, 1/4)
- POLD3 (DNA polymerase delta 3, accessory subunit): immunodeficiency 122 (OMIM:620869, 1/2)
- POLE (DNA polymerase epsilon, catalytic subunit): facial dysmorphism-immunodeficiency-livedo-short stature syndrome (OMIM:615139, 11/14)
- PRKCD (protein kinase C delta): autoimmune lymphoproliferative syndrome, type III caused by mutation in PRKCD (OMIM:615559, 1/1)
- PRKDC (protein kinase, DNA-activated, catalytic subunit): severe combined immunodeficiency due to DNA-PKcs deficiency (OMIM:615966)
- PSMD12 (proteasome 26S subunit, non-ATPase 12): Stankiewicz-Isidor syndrome (OMIM:617516, 1/3)
- PTCRA (pre T cell antigen receptor alpha): immunodeficiency 126, susceptibility to (OMIM:620931, 1/1)
- PYROXD1 (pyridine nucleotide-disulphide oxidoreductase domain 1): myofibrillar myopathy 8 (OMIM:617258, 4/9)
- RAC2 (Rac family small GTPase 2): immunodeficiency 73b with defective neutrophil chemotaxis and lymphopenia (OMIM:618986, 1/1)
- RASGRP1 (RAS guanyl releasing protein 1): immunodeficiency 64 (OMIM:618534, 1/1)
- RFT1 (RFT1 glycolipid translocator homolog): RFT1-congenital disorder of glycosylation (OMIM:612015, 2/3)
- RFXANK (regulatory factor X associated ankyrin containing protein): MHC class II deficiency 2 (OMIM:620815, 1/1)
- RNU6ATAC (RNA, U6atac small nuclear): Mendez-Johnson immunoneurologic syndrome (OMIM:621585, 1/1)
- SASH3 (SAM and SH3 domain containing 3): immunodeficiency 102 (OMIM:301082, 4/4)
- SATB1 (SATB homeobox 1): KOHLSCHUTTER-TONZ SYNDROME-LIKE (OMIM:619229, 3/25)
- SCNN1A (sodium channel epithelial 1 subunit alpha): Idiopathic bronchiectasis (ORPHA:60033, frequent)
- SCNN1B (sodium channel epithelial 1 subunit beta): Idiopathic bronchiectasis (ORPHA:60033, frequent)
- SCNN1G (sodium channel epithelial 1 subunit gamma): Idiopathic bronchiectasis (ORPHA:60033, frequent)
- SEC61A1 (SEC61 translocon subunit alpha 1): immunodeficiency, common variable, 15 (OMIM:620670, 5/5)
- SERPINA1 (serpin family A member 1): Cystic fibrosis (ORPHA:586, occasional)
- SLC11A1 (solute carrier family 11 member 1): Cystic fibrosis (ORPHA:586, occasional)
- SLC19A1 (solute carrier family 19 member 1): immunodeficiency 114 (OMIM:620603, 4/4)
- SLC26A9 (solute carrier family 26 member 9): Cystic fibrosis (ORPHA:586, occasional)
- SLC4A10 (solute carrier family 4 member 10): neurodevelopmental disorder with hypotonia and characteristic brain abnormalities (OMIM:620746, 2/5)
- SLC6A14 (solute carrier family 6 member 14): Cystic fibrosis (ORPHA:586, occasional)
- SLC9A3 (solute carrier family 9 member A3): Cystic fibrosis (ORPHA:586, occasional)
- SOX9 (SRY-box transcription factor 9): campomelic dysplasia (OMIM:114290, 1/5)
- SPINK5 (serine peptidase inhibitor Kazal type 5): Netherton syndrome (OMIM:256500, 2/2)
- STAT3 (signal transducer and activator of transcription 3): STAT3-related early-onset multisystem autoimmune disease (OMIM:615952, 1/5)
- STK4 (serine/threonine kinase 4): combined immunodeficiency due to STK4 deficiency (OMIM:614868, 2/7)
- STX1A (syntaxin 1A): Cystic fibrosis (ORPHA:586, occasional)
- STX3 (syntaxin 3): retinal dystrophy and microvillus inclusion disease (OMIM:619446, 1/10)
- TGFB1 (transforming growth factor beta 1): Cystic fibrosis (ORPHA:586, occasional)
- TMEM63B (transmembrane protein 63B): developmental and epileptic encephalopathy 118 (OMIM:621250, 2/2)
- TNFRSF9 (TNF receptor superfamily member 9): immunodeficiency 109 with lymphoproliferation (OMIM:620282, 1/2)
- TOP2B (DNA topoisomerase II beta): B-cell immunodeficiency, distal limb anomalies, and urogenital malformations (OMIM:609296, 1/1)
- TPP2 (tripeptidyl peptidase 2): immunodeficiency 78 with autoimmunity and developmental delay (OMIM:619220, 4/4)
- TRAF3 (TNF receptor associated factor 3): immunodeficiency 132B (OMIM:621096, 2/2)
- TRIM37 (tripartite motif containing 37): mulibrey nanism (OMIM:253250, 13/42)
- VARS1 (valyl-tRNA synthetase 1): neurodevelopmental disorder with microcephaly, seizures, and cortical atrophy (OMIM:617802, 1/2)
- WAS (WASP actin nucleation promoting factor): Wiskott-Aldrich syndrome (OMIM:301000)
- ZNF668 (zinc finger protein 668): neurodevelopmental disorder with poor growth, large ears, and dysmorphic facies (OMIM:620194, 1/3)
- ZNFX1 (zinc finger NFX1-type containing 1): immunodeficiency 91 and hyperinflammation (OMIM:619644, 6/15)

Further genes annotated to more specific terms (164):
ALG12, RAG2, ZBTB7A, ODAD2, CYBA, EGFR, TNFRSF13C, RNU4ATAC, FCGR2A, ALMS1, UNC119, RPGR, DNAI1, TCF3, PIK3CD, COL11A2, ICOS, LAT, CLXN, PKHD1, IL6ST, TBX1, MAN2B2, TNFRSF13B, DCLRE1C,
IGHM, TONSL, ODAD4, TNFRSF11A, STK36, VPS33A, IGLL1, NFKB2, IGBP1, SFTPC, USP9X, CLPB, NCF2, ORC6, SMARCD2, KPTN, TAFAZZIN, STIM1, PGM3, DNAJB13, WDR35, TAP1, RNF168, IKZF2, TBCD,
SETBP1, CD19, MGAT2, IL17RA, FBXW7, SGSM3, RNU4-2, POLA1, DPP9, ICOSLG, SLC35C1, WDR19, B3GALT6, PEPD, NHEJ1, ELFN1, USB1, HYDIN, CFAP221, DRC1, CFAP54, INPP4A, PLOD1, KCNJ6, NKX2-1,
CFAP410, IL21R, ODAD1, NBN, GALNS, AP3B1, DNAAF4, UNG, TM2D3, CD3D, IDH1, FBLN5, AASS, DZIP1L, IDS, LTBP4, MAGT1, CEBPE, FMO3, ZNF341, RAC1, ZAP70, DOCK11, MDFIC, CD27,
NME5, EFEMP2, ADA, LEP, LTBP1, FOXN1, NFKB1, RAG1, ARPC1B, CCDC40, MED25, RFX7, DST, SERPINH1, RELB, DOCK8, EXTL3, CD79B, MRAP, IL2RG, STAT5B, MOCS3, DNAAF1, CD3E, COPZ1,
CXCR4, SMARCA2, CD247, NDC1, MTHFD1, LRBA, CAVIN1, RFX5, DOCK2, IRF4, BLNK, RFXAP, MEGF10, CR2, ERCC6, PKP1, GLI3, MGP, CYBC1, DDR2, WDR1, GNPTAB, IL10RB, SIAH1, LMNB1,
CARMIL2, DOT1L, C3, MASP2, SREBF1, DNAH11, NCF1, AICDA, CYBB, SMPD1, CCDC39, PURA, RNF125, FCHO1

Phenotype: Recurrent lower respiratory tract infections
An increased susceptibility to lower respiratory tract infections as manifested by a history of recurrent lower respiratory tract infections.
Identifier: HP:0002783
Synonyms: Chronic lung infections; Lower respiratory tract infections; Recurrent chest infections
Parent terms: is a Recurrent respiratory infections
Child terms with annotated genes: Recurrent bronchitis (34); Recurrent pneumonia (160); Recurrent upper and lower respiratory tract infections (13)
